Organism: Caenorhabditis elegans
Source: Gene Ontology annotations
Aspect: biological process
Evidence codes: IMP mutant phenotype

Genes annotated directly (1):
- lect-2 (Leukocyte cell-derived chemotaxin-2 homolog): involved in, IMP PMID:27705746

Further genes annotated to more specific terms (1):
fsn-1

GO term: innervation
The process in which a nerve invades a tissue and makes functional synaptic connection within the tissue.
Identifier: GO:0060384
Parent terms: is a multicellular organismal process; part of nerve development
Child terms with annotated genes: synapse assembly involved in innervation (1)
